# Onecut2

Organism: Mus musculus
Source: miEAA, TransmiR Transcription factors precursor

microRNAs (205):
mmu-let-7a-2 mmu-mir-100 mmu-mir-101a mmu-mir-101c mmu-mir-103-2 mmu-mir-106b mmu-mir-12180 mmu-mir-12182 mmu-mir-12194 mmu-mir-12196 mmu-mir-12198 mmu-mir-122 mmu-mir-12201 mmu-mir-12202 mmu-mir-12203 mmu-mir-124-1 mmu-mir-124-2 mmu-mir-125b-1 mmu-mir-125b-2 mmu-mir-129-2 mmu-mir-132 mmu-mir-133a-2 mmu-mir-134 mmu-mir-137 mmu-mir-138-1
mmu-mir-139 mmu-mir-142b mmu-mir-147 mmu-mir-148a mmu-mir-149 mmu-mir-152 mmu-mir-153 mmu-mir-1668 mmu-mir-182 mmu-mir-1839 mmu-mir-1843b mmu-mir-186 mmu-mir-188 mmu-mir-1897 mmu-mir-190b mmu-mir-191 mmu-mir-1933 mmu-mir-1951 mmu-mir-1955 mmu-mir-1956 mmu-mir-1958 mmu-mir-1982 mmu-mir-211 mmu-mir-212 mmu-mir-219a-1
mmu-mir-22 mmu-mir-25 mmu-mir-301a mmu-mir-3059 mmu-mir-3062 mmu-mir-3064 mmu-mir-3067 mmu-mir-3068 mmu-mir-3069 mmu-mir-3076 mmu-mir-3078 mmu-mir-3083b mmu-mir-3084-2 mmu-mir-3086 mmu-mir-3097 mmu-mir-3099 mmu-mir-3101 mmu-mir-3103 mmu-mir-3108 mmu-mir-3109 mmu-mir-322 mmu-mir-326 mmu-mir-33 mmu-mir-331 mmu-mir-340
mmu-mir-343 mmu-mir-344f mmu-mir-3473f mmu-mir-351 mmu-mir-3572 mmu-mir-361 mmu-mir-362 mmu-mir-382 mmu-mir-3966 mmu-mir-3967 mmu-mir-423 mmu-mir-425 mmu-mir-449a mmu-mir-449b mmu-mir-449c mmu-mir-453 mmu-mir-466f-4 mmu-mir-466j mmu-mir-466q mmu-mir-483 mmu-mir-485 mmu-mir-488 mmu-mir-489 mmu-mir-495 mmu-mir-500
mmu-mir-501 mmu-mir-503 mmu-mir-5100 mmu-mir-5107 mmu-mir-5113 mmu-mir-5123 mmu-mir-5129 mmu-mir-5133 mmu-mir-5136 mmu-mir-532 mmu-mir-543 mmu-mir-544 mmu-mir-5620 mmu-mir-5625 mmu-mir-5626 mmu-mir-6236 mmu-mir-6356 mmu-mir-6368 mmu-mir-6376 mmu-mir-6379 mmu-mir-6387 mmu-mir-6390 mmu-mir-6392 mmu-mir-6405 mmu-mir-6412
mmu-mir-6418 mmu-mir-6481 mmu-mir-653 mmu-mir-6537 mmu-mir-666 mmu-mir-667 mmu-mir-668 mmu-mir-670 mmu-mir-6715 mmu-mir-675 mmu-mir-687 mmu-mir-688 mmu-mir-6898 mmu-mir-6899 mmu-mir-690 mmu-mir-6903 mmu-mir-6906 mmu-mir-6907 mmu-mir-6910 mmu-mir-6921 mmu-mir-6922 mmu-mir-6926 mmu-mir-6934 mmu-mir-6941 mmu-mir-6942
mmu-mir-6945 mmu-mir-6951 mmu-mir-6953 mmu-mir-6956 mmu-mir-6966 mmu-mir-697 mmu-mir-6975 mmu-mir-6986 mmu-mir-6990 mmu-mir-6991 mmu-mir-6993 mmu-mir-6995 mmu-mir-7000 mmu-mir-7004 mmu-mir-7007 mmu-mir-7028 mmu-mir-7048 mmu-mir-7050 mmu-mir-7051 mmu-mir-7052 mmu-mir-7054 mmu-mir-7059 mmu-mir-706 mmu-mir-7067 mmu-mir-7073
mmu-mir-7074 mmu-mir-7079 mmu-mir-7085 mmu-mir-7117 mmu-mir-7118 mmu-mir-721 mmu-mir-7210 mmu-mir-7211 mmu-mir-7212 mmu-mir-7213 mmu-mir-7237 mmu-mir-7243 mmu-mir-760 mmu-mir-7653 mmu-mir-7655 mmu-mir-7668 mmu-mir-7687 mmu-mir-8094 mmu-mir-8102 mmu-mir-8103 mmu-mir-8104 mmu-mir-8107 mmu-mir-8108 mmu-mir-8110 mmu-mir-8118
mmu-mir-8120 mmu-mir-9-2 mmu-mir-92b mmu-mir-93 mmu-mir-9768
